Organism: Pseudomonas aeruginosa PAO1
Source: Gene Ontology annotations
Aspect: biological process
Evidence codes: IBA biological aspect of ancestor

Genes annotated directly (1):
- liuE (3-hydroxy-3-isohexenylglutaryl-CoA/hydroxy-methylglutaryl-CoA lyase): involved in, IBA

GO term: ketone body biosynthetic process
The chemical reactions and pathways resulting in the formation of ketone bodies, any one of the three substances: acetoacetate, D-3-hydroxybutyrate (beta-hydroxybutyrate) or acetone. Biosynthesis involves the formation of hydroxymethylglutaryl-CoA, which is cleaved to acetate and acetyl-CoA.
Identifier: GO:0046951
Synonyms: ketogenesis; ketone body anabolism; ketone body biosynthesis; ketone body formation; ketone body synthesis
Parent terms: is a small molecule biosynthetic process; is a fatty acid derivative biosynthetic process
